GO term: histone decrotonylase activity
Species: Gallus gallus
Database: Gene Ontology annotations
Description: Catalysis of the reaction: H2O + N6-(2E)-butenoyl-L-lysyl-[histone] = (2E)-2-butenoate + L-lysyl-[histone].
Identifier: GO:0160009
Parent terms: is a histone modifying activity; is a protein decrotonylase activity
Child terms with annotated genes: histone decrotonylase activity, NAD-dependent (1)
Aspect: molecular function
Evidence codes: IEA electronic annotation; ISS sequence or structural similarity

Genes annotated directly (4):
- HDAC1 (histone deacetylase 1): enables, ISS; IEA
- HDAC2 (histone deacetylase 2): enables, IEA; ISS
- HDAC3 (histone deacetylase 3): enables, IEA; ISS
- HDAC8 (histone deacetylase 8): enables, IEA

Further genes annotated to more specific terms (1):
SIRT1
